# acyl carrier activity (GO:0000036)

Organism: Homo sapiens
Source: miEAA, GO Annotations indirect mature

microRNAs (1):
hsa-miR-615-3p
